# Adp-ribosylation factor gtpase activating proteins (ARFGAP)

Organism: Drosophila melanogaster
Source: FlyBase gene groups

Members (10):
ArfGAP1 ArfGAP3 Asap CenB1A CenG1A CG8243 drongo Git RhoGAP15B Sec23

Identifier: FBgg0000330
Parent terms: subgroup of Ras superfamily gtpase activating proteins (RAS-SF-GAP)
